follicle-stimulating hormone complex (GO:0016914)
Rattus norvegicus, miEAA, GO Annotations indirect mature

microRNAs (2):
- rno-miR-21-3p
- rno-miR-433-3p
